# nucleophagy

Organism: Macaca mulatta
Source: Gene Ontology annotations
Aspect: biological process
Evidence codes: IBA biological aspect of ancestor

A form of autophagy, by which damaged or non-essential parts of the nucleus, or even an entire nucleus is degraded.

Genes annotated directly: involved in, IBA (4):
ATG3, WDR45B, WIPI1, WIPI2

Further genes annotated to more specific terms (18):
- ATG12 (autophagy related 12)
- ATG13 (autophagy related 13)
- ATG2A (autophagy related 2A)
- ATG2B (autophagy related 2B)
- ATG4A (autophagy related 4A cysteine peptidase)
- ATG4B (autophagy related 4B cysteine peptidase)
- ATG4C (autophagy related 4C cysteine peptidase)
- ATG4D (autophagy related 4D cysteine peptidase)
- ATG5 (autophagy related 5)
- ATG7 (autophagy related 7)
- ATG9A (autophagy related 9A)
- ATG9B (autophagy related 9B)
- RB1CC1 (RB1 inducible coiled-coil 1)
- SNX30 (sorting nexin family member 30)
- SNX7 (sorting nexin 7)
- ULK1 (unc-51 like autophagy activating kinase 1)
- ULK2 (unc-51 like autophagy activating kinase 2)
- ULK3 (unc-51 like kinase 3)

Identifier: GO:0044804
Synonyms: autophagy of nucleus
Parent terms: is a macroautophagy
Child terms with annotated genes: piecemeal microautophagy of the nucleus (18)
